Gene-disease associations from all sources, text mining included, DisGeNET
Organism: Homo sapiens

KLIPPEL-FEIL SYNDROME 4, AUTOSOMAL RECESSIVE, WITH NEMALINE MYOPATHY AND FACIAL DYSMORPHISM: MYO18B
KRABBE DISEASE, ATYPICAL, DUE TO SAPOSIN A DEFICIENCY: PSAP, GALC
Kahrizi Syndrome: SRD5A3
Kallikrein hypertension: KLK1, KLK4
Kallikrein, Decreased Urinary Activity of: KLK1
Kandinsky Syndrome: INS
Kaposi Varicelliform Eruption: IL18
Kaposi's sarcoma of palate: ANGPT2, ANGPTL4
Kaposi's sarcoma of skin: CDKN1A, MDM2, SLC12A9, HACE1
Kappa-Chain Deficiency: IGKC, IGHG2
Karak Syndrome: PLA2G6
Kaufman oculocerebrofacial syndrome: UBE3B, PTPN4, MEG3, WDR20, RTL1
Kayser-Fleischer ring: ATP7B, CP
Kenny-Caffey syndrome, type 2: FAM111A, TBCE
Keratan sulfate excretion in urine: GALNS, GLB1, HYAL1
Keratin pearl: CCNB1, RPE65, UVRAG, TP63, CKAP4
Keratinization of ocular surface: TGM1
Keratinopathic ichthyosis: KRT10
Keratitis Fugax Hereditaria: NLRP3
Keratitis, hereditary: PAX6, ELP4
Keratitis-Ichthyosis-Deafness Syndrome: GJB2, GJB6, AQP6, KIF22, GJA1
Keratoconus 1: VSX1, ZNF469
Keratoderma palmoplantar spastic paralysis: KRT1, MPZ
Keratoderma with deafness: GJB2
Keratoderma with scleroatrophy of the extremities: SMARCAD1, SRY
Keratoderma, Palmoplantar, Norrbotten Recessive Type: SLURP1
Keratolytic winter erythema: CTSB, FDFT1
Keratoma: CAT, MPO, NFE2L2, TP53, KEAP1
Keratomalacia: RBP4, QDPR
Keratosis Blennorrhagica: CAT, MPO, NFE2L2, TP53, KEAP1
Keratosis Follicularis Spinulosa Decalvans, X-Linked: MBTPS2, SAT1
Keratosis Linearis with Ichthyosis Congenita and Sclerosing Keratoderma: POMP
Keratosis Palmaris et Plantaris Familiaris: KRT16, RHBDF2
Keratosis follicularis [Darier-White]: SLURP1
Keratosis lichenoides chronica: IL1RL2, NLRP1, IL36RN, CARD14
Keratosis of Greither: KRT1, KRT9
Keratosis palmoplantaris papulosa: AAGAB, COL14A1
Keratosis palmoplantaris striata 1: DSG1
Keratosis palmoplantaris striata 3: KRT1
Keratosis pilaris decalvans: MBTPS2, SAT1, LRP1
